Organism: Xenopus laevis
Source: Alliance of Genome Resources disease annotations
Evidence codes: IEA electronic annotation

Associated genes (2):
- prnp.S (prion protein S homeolog): implicated via orthology, IEA based on PRNP (Hsa)
- prnp.L (prion protein L homeolog): implicated via orthology, IEA based on PRNP (Hsa)

Disease: kuru
A prion disease found exclusively among the Fore linguistic group natives of the highlands of NEW GUINEA. The illness is primarily restricted to adult females and children of both sexes. It is marked by the subacute onset of tremor and ataxia followed by motor weakness and incontinence. Death occurs within 3-6 months of disease onset. The condition is associated with ritual cannibalism, and has become rare since this practice has been discontinued. Pathologic features include a noninflammatory loss of neurons that is most prominent in the cerebellum, glial proliferation, and amyloid plaques. (From Adams et al., Principles of Neurology, 6th ed, p773)
Identifier: DOID:648
Synonyms: kuru encephalopathy
Parent terms: is a prion disease
